Organism: Homo sapiens
Source: miEAA, NPInter mature

microRNAs (1):
- hsa-miR-212-5p

microRNA set: NONHSAG022880
